# alpha-ketoglutarate transport

Organism: Schizosaccharomyces pombe
Source: Gene Ontology annotations
Aspect: biological process
Evidence codes: IBA biological aspect of ancestor

The directed movement of alpha-ketoglutarate into, out of or within a cell, or between cells, by means of some agent such as a transporter or pore.

Genes annotated directly (1):
- yhm2 (tricarboxylic acid transporter): involved in, IBA

Further genes annotated to more specific terms (1):
odc1

Identifier: GO:0015742
Synonyms: 2-oxoglutarate transport
Parent terms: is a dicarboxylic acid transport
Child terms with annotated genes: mitochondrial alpha-ketoglutarate transmembrane transport (1)
